Set: LINC02148
Species: Homo sapiens
Database: Enrichr library lncHUB lncRNA Co-Expression
Set type: genes whose expression correlates most with the named gene across public RNA-seq samples
Resource: https://amp.pharm.mssm.edu/lnchub/

Genes (100):
ABCD4 ADD2 AKAP3 ALPL ANHX C13orf42 C15orf40 C19orf84 C19orf85 C4orf51 CECR2 CLEC4D CLEC9A CPEB1 DCAF4L2 DDX4 DDX43 DEFB123 DMRT1 DPPA5 ERVW-1 FAM124B FBXO36 FSD1 GABRA3
GIP GPHA2 GTSF1 HDGFL1 HERC5 HIC2 HYAL4 INSYN1 KANK3 KHDC3L KLHL18 L1TD1 LIM2 LUZP4 MAGEB1 MAGEB2 MAGEB3 MKRN1 MYBL2 NANOG NANOGP8 NANOS3 NLRP9 NPAP1 NR6A1
NSMAF OOEP OR10X1 OR6C2 OR6C70 OR7E24 PDPN PHC1 PHTF2 POU5F1 POU5F1B PRR23A RBM46 RBMXL2 RBMXL3 REDIC1 RNASE10 RNF17 RPL10L SALL4 SLC35G3 SOCS4 SOX15 SPATA22 TBPL2
TCL1B TENT5B TET1 TKTL1 TMEM170A TMEM202 TPTE TRIML2 TSPY10 USP6 UTF1 VENTX VRTN WDHD1 ZAN ZFP42 ZNF490 ZNF534 ZNF578 ZNF625 ZNF676 ZNF705D ZNF716 ZNF729 ZNF99
